clathrin-coated pit
Homo sapiens, Gene Ontology annotations

A part of the endomembrane system in the form of an invagination of a membrane upon which a clathrin coat forms, and that can be converted by vesicle budding into a clathrin-coated vesicle. Coated pits form on the plasma membrane, where they are involved in receptor-mediated selective transport of many proteins and other macromolecules across the cell membrane, in the trans-Golgi network, and on some endosomes.

Identifier: GO:0005905
Synonyms: coated pit
Parent terms: is a membrane; part of endomembrane system
Child terms with annotated genes: clathrin coat of coated pit (18)
Aspect: cellular component
Evidence codes: IBA biological aspect of ancestor; IDA direct assay; IEA electronic annotation; IMP mutant phenotype; ISS sequence or structural similarity; TAS traceable author statement

Genes annotated directly (35):
- AAK1 (AP2 associated kinase 1): located in, ISS; IEA
- ACKR3 (atypical chemokine receptor 3): located in, IDA PMID:22457824
- ADCY8 (adenylate cyclase 8): located in, ISS
- AP2M1 (adaptor related protein complex 2 subunit mu 1): located in, IDA PMID:31104773
- BMPR2 (bone morphogenetic protein receptor type 2): is active in, IEA
- CCDC32 (coiled-coil domain containing 32): part of, IDA PMID:33859415
- CLTCL1 (clathrin heavy chain like 1): located in, IDA PMID:19509056
- CTTN (cortactin): located in, ISS; IEA
- DAB2 (DAB adaptor protein 2): is active in, IBA | located in, IDA PMID:12857860; IEA
- DGKD (diacylglycerol kinase delta): located in, IDA PMID:17880279; IEA
- DNM1 (dynamin 1): located in, IDA PMID:8101525; IEA
- DNM2 (dynamin 2): located in, ISS; IEA
- EPS15 (epidermal growth factor receptor pathway substrate 15): located in, TAS PMID:9762922; IEA
- FCHO1 (FCH and mu domain containing endocytic adaptor 1): is active in, IDA (part of plasma membrane) PMID:20448150; IBA | located in, IDA PMID:22484487; IEA
- FCHO2 (FCH and mu domain containing endocytic adaptor 2): is active in, IBA | located in, IDA PMID:21762413; IDA PMID:22484487; IEA
- FCHSD2 (FCH and double SH3 domains 2): colocalizes with, IDA PMID:29887380 | located in, IEA
- GAS7 (growth arrest specific 7): is active in, IBA
- HSPD1 (heat shock protein family D (Hsp60) member 1): located in, IDA PMID:11807771
- INPP5F (inositol polyphosphate-5-phosphatase F): colocalizes with, IDA PMID:25869669 | located in, IEA
- ITSN1 (intersectin 1): colocalizes with, IDA PMID:29887380 | located in, IDA PMID:20946875; IEA
- LDLR (low density lipoprotein receptor): located in, IDA PMID:15166224; IDA PMID:6091915; IEA
- NECAP2 (NECAP endocytosis associated 2): located in, ISS
- PICALM (phosphatidylinositol binding clathrin assembly protein): is active in, IBA | located in, IDA PMID:10436022; IMP PMID:25898166; IEA
- RAB35 (RAB35, member RAS oncogene family): located in, IDA PMID:16950109; IEA
- RAMP2 (receptor activity modifying protein 2): located in, TAS PMID:10882736
- REPS1 (RALBP1 associated Eps domain containing 1): located in, IDA PMID:20946875; IEA
- SELE (selectin E): located in, IDA PMID:18029551
- SGIP1 (SH3GL interacting endocytic adaptor 1): located in, IDA PMID:20946875; IEA
- SNAP91 (synaptosome associated protein 91): is active in, IBA
- SNX9 (sorting nexin 9): located in, IDA PMID:15703209
- SORT1 (sortilin 1): located in, IDA PMID:11331584
- SPHK1 (sphingosine kinase 1): located in, IDA PMID:24929359; IEA
- TF (transferrin): located in, IDA PMID:12857860; IEA
- TFRC (transferrin receptor): located in, IDA PMID:12857860; IEA
- TNK2 (tyrosine kinase non receptor 2): located in, IDA PMID:21169560; IEA

Genes annotated directly: located in, IEA (27):
SLC2A4, AP1S3, EPN1, VLDLR, APP, DNM1L, ARRB2, MYO6, NUMB, CLTA, NECAP1, CDHR5, LRP2, HIP1R, EPN3, OCRL, AP1S1, AP1G1, ARRB1, CEMIP, CLTC, ATAT1, SH3BP4, AP1S2, STON1,
FNBP1, CUBN

Further genes annotated to more specific terms (11):
- AP2A1 (adaptor related protein complex 2 subunit alpha 1)
- AP2A2 (adaptor related protein complex 2 subunit alpha 2)
- AP2B1 (adaptor related protein complex 2 subunit beta 1)
- AP2S1 (adaptor related protein complex 2 subunit sigma 1)
- BTBD8 (BTB domain containing 8)
- CLTB (clathrin light chain B)
- EPS15L1 (epidermal growth factor receptor pathway substrate 15 like 1)
- SLC18A3 (solute carrier family 18 member A3)
- STON2 (stonin 2)
- SYNJ1 (synaptojanin 1)
- TBC1D5 (TBC1 domain family member 5)
